Organism: Homo sapiens
Source: Harmonizome dataset HMDB Metabolites of Enzymes
Set type: metabolite
Association: protein-metabolite associations by manual literature curation
Measurement: association by literature curation

Genes (34):
DGAT1 CPT2 CEL PNLIPRP1 SLC27A1 CES1 LIPF CETP MOGAT2 PNPLA3 PNLIPRP2 CD36 MOGAT1 PNPLA4 PNLIP DGAT2 APOC3 MTTP MOGAT3 PLB1 APOA5 APOA4 LIPA P4HB CPT1A
APOA1 LIPC LIPG LPL CPT1B APOE MGLL LIPE APOB

Gene list: TG(20:5(5Z,8Z,11Z,14Z,17Z)/20:2n6/22:5(7Z,10Z,13Z,16Z,19Z))
Link: http://www.hmdb.ca/metabolites/HMDB55754
